# poly(A)+ mRNA export from nucleus

Organism: Gallus gallus
Source: Gene Ontology annotations
Aspect: biological process
Evidence codes: IBA biological aspect of ancestor; IEA electronic annotation

The directed movement of poly(A)+ mRNA out of the nucleus into the cytoplasm.

Genes annotated directly (3):
- GLE1 (GLE1 RNA export mediator): involved in, IEA; IBA
- MCM3AP (minichromosome maintenance complex component 3 associated protein): involved in, IEA
- PCID2 (PCI domain containing 2): involved in, IBA; IEA

Genes annotated directly: involved in, IBA (12):
- DDX19 (DEAD-box helicase 19)
- DDX25 (DEAD-box helicase 25)
- ENY2 (ENY2, transcription and export complex 2 subunit)
- IWS1 (IWS1, SUPT6H interacting protein)
- NUP133 (nucleoporin 133)
- NUP160 (nucleoporin 160)
- NUP93 (nucleoporin 93)
- NXF1 (nuclear RNA export factor 1)
- NXT2 (nuclear transport factor 2 like export factor 2)
- RAN (RAN, member RAS oncogene family)
- SARNP (SAP domain containing ribonucleoprotein)
- ZC3H11A (zinc finger CCCH-type containing 11A)

Identifier: GO:0016973
Synonyms: poly(A) mRNA export from nucleus; poly(A)+ mRNA export from cell nucleus; poly(A)+ mRNA export out of nucleus; poly(A)+ mRNA transport from nucleus to cytoplasm; poly(A)+ mRNA-nucleus export
Parent terms: is a mRNA export from nucleus
